# autosomal recessive cutis laxa type IB

Organism: Mus musculus
Source: Alliance of Genome Resources disease annotations
Evidence codes: IEA electronic annotation

An autosomal recessive cutis laxa type I characterized by disturbed elastic fiber formation resulting in severe systemic connective tissue abnormalities that has material basis in homozygous or compound heterozygous mutation in the EFEMP2 gene on chromosome 11q13.

Associated genes (1):
- Efemp2 (epidermal growth factor-containing fibulin-like extracellular matrix protein 2): implicated via orthology, IEA based on EFEMP2 (Hsa)

Identifier: DOID:0070133
Synonyms: ARCL1B; autosomal recessive cutis laxa type 1B
Parent terms: is a autosomal recessive cutis laxa type I
